Gene list: GOBP_DIENCEPHALON_DEVELOPMENT
Species: Homo sapiens
Database: MSigDB 2026.2.Hs, GO biological process
Description: diencephalon development
Exact source: GO:0021536

Members (42):
- BLOC1S6 (biogenesis of lysosomal organelles complex 1 subunit 6)
- BMP2 (bone morphogenetic protein 2)
- NRP1 (neuropilin 1)
- CNTNAP2 (contactin associated protein 2)
- SALL1 (spalt like transcription factor 1)
- SIX3 (SIX homeobox 3)
- SRD5A1 (steroid 5 alpha-reductase 1)
- POU1F1 (POU class 1 homeobox 1)
- SOX2 (SRY-box transcription factor 2)
- NCOA1 (nuclear receptor coactivator 1)
- CTNNB1 (catenin beta 1)
- GRIN3A (glutamate ionotropic receptor NMDA type subunit 3A)
- NKX2-1 (NK2 homeobox 1)
- SEMA5A (semaphorin 5A)
- RAB3GAP1 (RAB3 GTPase activating protein catalytic subunit 1)
- ALDH1A2 (aldehyde dehydrogenase 1 family member A2)
- PRDM13 (PR/SET domain 13)
- PITX2 (paired like homeodomain 2)
- PLXNA1 (plexin A1)
- NRP2 (neuropilin 2)
- GHRH (growth hormone releasing hormone)
- HESX1 (HESX homeobox 1)
- NR0B1 (nuclear receptor subfamily 0 group B member 1)
- PROP1 (PROP paired-like homeobox 1)
- GLI2 (GLI family zinc finger 2)
- KCNC2 (potassium voltage-gated channel subfamily C member 2)
- KCNC1 (potassium voltage-gated channel subfamily C member 1)
- SEMA3E (semaphorin 3E)
- PTCHD1 (patched domain containing 1)
- NDNF (neuron derived neurotrophic factor)
- CDH1 (cadherin 1)
- SRD5A2 (steroid 5 alpha-reductase 2)
- OGDH (oxoglutarate dehydrogenase)
- NKX2-6 (NK2 homeobox 6)
- UQCRQ (ubiquinol-cytochrome c reductase complex III subunit VII)
- CHRNB2 (cholinergic receptor nicotinic beta 2 subunit)
- SOX3 (SRY-box transcription factor 3)
- PLXNA3 (plexin A3)
- INHBB (inhibin subunit beta B)
- HAP1 (huntingtin associated protein 1)
- FOXB1 (forkhead box B1)
- DRD2 (dopamine receptor D2)
